# very-long-chain (3R)-3-hydroxyacyl-CoA dehydratase activity

Organism: Homo sapiens
Source: Gene Ontology annotations
Aspect: molecular function
Evidence codes: EXP inferred from experiment; IDA direct assay; IEA electronic annotation

Catalysis of the reaction: a very-long-chain (3R)-3-hydroxyacyl-CoA = H2O + a very-long-chain (2E)-enoyl-CoA. This reaction is the third (dehydration) step of the four-step fatty acid elongation cycle in the endoplasmic reticulum that extends fatty acids of C-16 or longer with an additional 2-C unit.

Genes annotated directly (5):
- HACD1 (3-hydroxyacyl-CoA dehydratase 1): enables, EXP PMID:18554506; IDA PMID:18554506; EXP PMID:23933735; IEA
- HACD2 (3-hydroxyacyl-CoA dehydratase 2): enables, IDA PMID:18554506; IEA
- HACD3 (3-hydroxyacyl-CoA dehydratase 3): enables, IDA PMID:18554506; IEA
- HACD4 (3-hydroxyacyl-CoA dehydratase 4): enables, IDA PMID:18554506; IEA
- HSD17B4 (hydroxysteroid 17-beta dehydrogenase 4): enables, IEA

Identifier: GO:0102158
Synonyms: very-long-chain 3-hydroxyacyl-CoA dehydratase activity
Parent terms: is a (2E)-enoyl-CoA hydratase activity
